# mononeuropathy

Organism: Homo sapiens
Source: Rat Genome Database disease ontology annotations
Evidence codes: ISO sequence orthology

A neuropathy that is characterized by damage to a single nerve, which results in loss of movement, sensation, or other function of that nerve.

Genes annotated directly (1):
- GAL (galanin and GMAP prepropeptide): ISO PMID:17383023

Further genes annotated to more specific terms (161):
ABCC8, ABCC9, ADRB2, AGT, AKAP12, AMIGO3, APOA1, APOE, BAG1, BDKRB1, BDKRB2, BDNF, BLOC1S2, C3, CA3, CACNA1D, CACNA1H, CACNA1I, CALCA, CAPN1, CAPN2, CASP12, CASP3, CASP7, CASP8,
CAT, CAV1, CCL2, CCL5, CCR2, CDKN1B, CERS2, CNR2, COMP, CRCP, CREB1, CRH, CRLF2, CX3CR1, CYP11A1, CYP17A1, DBN1, DNMT3A, EGFR, ELAVL4, ERBB2, ERBB3, ERBB4, FAS, FGFR1,
FTO, FUBP1, GC, GCH1, GDNF, GFRA1, GFRA3, GPX3, GRIN1, GRIN2B, GSK3B, HGF, HMGB1, HMOX1, HRH3, HSD3B1, HSD3B2, HSPA1A, HSPA1B, ICAM1, IL10, IL1B, IL1RN, IL6, IL6R,
JAK1, JAM3, JUN, KARS1, KCNC4, KCNJ11, KCNJ8, LAMP2, LRP1, MAG, MAP2, MC4R, MIR182, MIR21, MIR221, MIR222, MIR381, MIR96, MMP9, MPZ, MT1A, MT1F, MT2A, MT3, MTOR,
MYH4, NEFH, NEFL, NEFM, NF1, NFKBIA, NGF, NGFR, NLGN2, NLGN3, NMNAT1, NOS1AP, NPY, NRG1, NTS, OPRL1, OPRM1, PCNA, PCSK5, PDGFRA, PDGFRB, PLAT, PLAU, PMP22, PPARGC1A,
PTAFR, PTN, QARS1, RAN, RANBP1, RANGAP1, RARA, RARB, RCHY1, REG3A, RGMA, RGS3, RGS4, RPSA, RUNX1, RXRA, SCN10A, SERPINE1, SERPINF1, SH3TC2, SIGMAR1, SLC17A7, SLC17A8, SNW1, SOD1,
SOX2, SRC, TIMP3, TLR2, TLR4, TNF, TNFRSF1A, TNFRSF1B, TRPV1, TSLP, TTR

Identifier: DOID:1188
Synonyms: mononeuropathies; mononeuropathy multiplex syndrome; mononeuropathy multiplex syndromes
Parent terms: is a peripheral nervous system disease; is a neuropathy
Child terms with annotated genes: mononeuritis (160); Mononeuropathy of the Median Nerve, Mild (1)
